Organism: Rattus norvegicus
Source: Gene Ontology annotations
Aspect: biological process
Evidence codes: IEA electronic annotation; IEP expression pattern; ISO sequence orthology

Genes annotated directly (17):
- LOC100360522 (ribosomal protein P1-like): involved in, IEA
- Rplp1 (ribosomal protein lateral stalk subunit P1): involved in, IEA
- Ocm (oncomodulin): involved in, IEP PMID:16120789; IEA
- Otof (otoferlin): involved in, IEP PMID:17229086
- Slc26a5 (solute carrier family 26 member 5): involved in, IEP PMID:20006695
- Kcnk3 (potassium two pore domain channel subfamily K member 3): involved in, IEP PMID:15094499
- Gata3 (GATA binding protein 3): involved in, IEP PMID:20006695
- Musk (muscle associated receptor tyrosine kinase): involved in, IEP PMID:18420419
- Opa1 (OPA1, mitochondrial dynamin like GTPase): involved in, IEP PMID:17828551
- Slc17a8 (solute carrier family 17 member 8): involved in, IEP PMID:24064385
- Ntrk3 (neurotrophic receptor tyrosine kinase 3): involved in, IEP PMID:10494076
- Cdh1 (cadherin 1): acts upstream of or within, ISO | involved in, ISO
- Pvalb (parvalbumin): involved in, IEP PMID:16120789; IEA
- Calb1 (calbindin 1): involved in, IEP PMID:16120789
- Gata2 (GATA binding protein 2): involved in, IEP PMID:20006695
- Kcnk2 (potassium two pore domain channel subfamily K member 2): involved in, IEP PMID:15094499
- Ccna2 (cyclin A2): involved in, IEP PMID:19429027

Genes annotated directly: involved in, ISO (8):
- Atp2b2 (ATPase plasma membrane Ca2+ transporting 2)
- Gabrb2 (gamma-aminobutyric acid type A receptor subunit beta 2)
- Adam10 (ADAM metallopeptidase domain 10)
- Pax2 (paired box 2)
- Kcnq1 (potassium voltage-gated channel subfamily Q member 1)
- Gabrb3 (gamma-aminobutyric acid type A receptor subunit beta 3)
- Hoxa1 (homeobox A1)
- Tifab (TIFA inhibitor)

Genes annotated directly: involved in, IEA; ISO (6):
Epha4, Gabra5, Mcm2, Neurog1, Pafah1b1, Sobp

Genes annotated directly: acts upstream of or within, ISO (15):
- Cdh23 (cadherin-related 23)
- Cecr2 (CECR2, histone acetyl-lysine reader)
- Dchs1 (dachsous cadherin-related 1)
- Fgfr3 (fibroblast growth factor receptor 3)
- Grxcr1 (glutaredoxin and cysteine rich domain containing 1)
- Hes1 (hes family bHLH transcription factor 1)
- Hey2 (hes-related family bHLH transcription factor with YRPW motif 2)
- Ift20 (intraflagellar transport 20)
- Ift27 (intraflagellar transport 27)
- Ift88 (intraflagellar transport 88)
- Myo7a (myosin VIIA)
- Psap (prosaposin)
- Rpgrip1l (Rpgrip1-like)
- Slitrk6 (SLIT and NTRK-like family, member 6)
- Vangl2 (VANGL planar cell polarity protein 2)

Further genes annotated to more specific terms (25):
Cthrc1, Dvl1, Dvl2, Dvl3, Eya1, Frzb, Fzd2, Gli2, Grhl3, Hpn, Myo3a, Myo3b, Nectin1, Nectin3, Pou3f4, Ptk7, Rac1, Six1, Sox9, Tbx1, Tbx18, Tbx2, Tshr, Wnt5a, Zeb1

GO term: cochlea development
The progression of the cochlea over time from its formation to the mature structure. The cochlea is the snail-shaped portion of the inner ear that is responsible for the detection of sound.
Identifier: GO:0090102
Parent terms: is a animal gross anatomical part developmental process; part of inner ear development
Child terms with annotated genes: cochlea morphogenesis (32)
